microRNA set: rRNA (uridine-N3-)-methyltransferase activity (GO:0070042)
Species: Homo sapiens
Database: miEAA, GO Annotations indirect mature

microRNAs (44):
- hsa-miR-4768-3p
- hsa-miR-3689b-3p
- hsa-miR-6808-5p
- hsa-miR-590-5p
- hsa-miR-7106-5p
- hsa-miR-4478
- hsa-miR-6780a-5p
- hsa-miR-4649-3p
- hsa-miR-3689a-3p
- hsa-miR-5197-5p
- hsa-miR-3689d
- hsa-miR-490-3p
- hsa-miR-6884-5p
- hsa-miR-6771-5p
- hsa-miR-6874-5p
- hsa-miR-21-5p
- hsa-miR-6883-5p
- hsa-miR-4722-5p
- hsa-miR-27b-5p
- hsa-miR-1827
- hsa-miR-30b-3p
- hsa-miR-93-3p
- hsa-miR-6779-5p
- hsa-miR-6799-5p
- hsa-miR-485-5p
- hsa-miR-4728-5p
- hsa-miR-940
- hsa-miR-149-3p
- hsa-miR-3689c
- hsa-miR-6134
- hsa-miR-6893-5p
- hsa-miR-665
- hsa-miR-6500-5p
- hsa-miR-7160-5p
- hsa-miR-6851-5p
- hsa-miR-6785-5p
- hsa-miR-3929
- hsa-miR-3622b-5p
- hsa-miR-6746-5p
- hsa-miR-7851-3p
- hsa-miR-3192-5p
- hsa-miR-4633-3p
- hsa-miR-6880-5p
- hsa-miR-1273h-5p
